# RP11-1084J3.3

Organism: Homo sapiens
Source: miEAA, NPInter mature

microRNAs (7):
hsa-miR-199a-5p, hsa-miR-217-5p, hsa-miR-34a-3p, hsa-miR-34c-5p, hsa-miR-361-3p, hsa-miR-449a, hsa-miR-449b-3p
